Compound: PD226206
Species: Homo sapiens
Database: Probes & Drugs

Targets (9):
- CYP1A2 (cytochrome P450 family 1 subfamily A member 2): biochemical pActivity 4.6
- CYP2C19 (cytochrome P450 family 2 subfamily C member 19): biochemical pActivity 4.9
- CYP2C9 (cytochrome P450 family 2 subfamily C member 9): biochemical pActivity 4.85
- CYP2D6 (cytochrome P450 family 2 subfamily D member 6 (gene/pseudogene)): biochemical pActivity 4.6
- CYP3A4 (cytochrome P450 family 3 subfamily A member 4): biochemical pActivity 5.45
- KDM4E (lysine demethylase 4E): biochemical pActivity 4.4
- KMT2A (lysine methyltransferase 2A): biochemical pActivity 4.4
- MEN1 (menin 1): biochemical pActivity 4.4
- TGR: biochemical pActivity 6.05
